Thymocytes, Thymocyte
Mus musculus, singleCellBase

Papers: Myc controls a distinct transcriptional program in fetal thymic epithelial cells that determines thymus growth
Tissue: Thymocyte

Markers, PMID 31792212 (1):
- Cd3e (CD3 antigen, epsilon polypeptide)
